Transcription factor: NUP98 (nucleoporin 98 and 96 precursor) (part 1 of 2)
Species: Homo sapiens
Database: TFLink, small- and large-scale evidence

Targets (7195):
PXMP2, BTG3, HSD17B2, SKIC8, SLC38A1, WEE2, CDC27, RAB33B, OTUD3, ZNF436, DNAJC1, MYO1D, WDR77, STMN1, TPD52L2, FAM13A, BSG, NAV2, MLEC, PRMT7, ENTREP1, RNF44, DTL, CPAP, COL4A2,
ATL1, SCAF11, GPD1L, ZNF780A, RASAL1, TMEM184C, ZNF106, UBL7, ADIPOR2, GRP, EHHADH, TRAF7, PKM, IBTK, FOLR2, COMMD1, DCTN1, CYP20A1, BOP1, ATP5MF-PTCD1, MTTP, OSBP, NFIA, RUNX1, GRIA1,
ADAM22, ZNF320, SNRPA1, AFG2B, CCDC85B, SYT5, GGPS1, AKAP9, ZNF714, PLPP7, TCIRG1, FAXDC2, SAMD3, SERP1, CDK12, SASH1, MAFF, SLC4A7, RGS4, COPS4, SRP19, ZNF430, CERS5, ITPKA, ZCWPW2,
AHCTF1, HEPACAM2, METTL17, TBR1, TWF1, ARSI, DCP1B, PSD, ETFBKMT, TDRD15, DYNLT2B, EPOR, PEDS1-UBE2V1, USP37, IL1R2, NSUN3, FBXL9P, ZBTB3, SAFB2, TRIM47, NPNT, LRRK2, BSCL2, RBM10, VMA21,
DDX27, NRXN3, ARHGAP25, TREH, ADCY3, MTHFD1L, PRKAG2, CCDC167, TRIP10, TMCO5A, ELAPOR2, COQ8B, RPL31, TRIM21, STARD6, SLC35A5, NAA16, LAMTOR4, ZBED6, METTL21A, ELP4, RGR, LYPLA1, CKAP2L, SSC4D,
ZNF785, LSM4, RNASEH2C, YIPF3, NHLRC3, RPA1, CENPS, NCAPG2, CNBD2, NT5DC1, ADAT2, FANCC, BORCS7-ASMT, DZIP1L, SPATA24, HPS4, PAK1, TYR, AGO1, CSNK1A1, TMEM45A, TRAF4, APBA3, MRPS11, OR1Q1,
ATL2, DSCR8, TMEM134, BBS2, UGT2B15, CYP3A4, CYP39A1, GPRC5C, RPL7, GNG3, FBXL2, STK32A, KIF2A, GPATCH2, SHPK, SLC25A23, NDUFAF3, ATPAF1, KANSL1L, CBX1, SSR1, C6, MARCHF8, SRGAP2, PSMD4,
MYSM1, BMPR1A, ASAP2, N4BP2, PDK2, EPHX4, VPS50, ZMYND12, RNASEH2A, TIAM2, SPATA2L, CCDC194, KCNJ1, RNF168, DELE1, RDH11, NUBPL, RHBDL2, DNM1L, GHDC, ATG13, THOC7, SLCO2B1, RFLNB, MIB1,
PROX2, PEX26, RNF227, RBM34, ZNF570, MRPL11, CNTNAP1, PLCZ1, LIPH, BABAM1, TARS2, LMOD1, PHOSPHO2, SEC13, PRXL2A, ATF3, NDEL1, HCFC1, MED16, DIP2B, TBC1D16, DDX39A, RNPC3, LGR6, HOXD3,
GBE1, LAP3, NFYB, CYTH2, AOAH, DROSHA, HMBS, BBLN, MATN1, PCTP, CAPN2, MUC19, LCAT, TAAR5, GCGR, FPGS, GALK1, TMEM64, EFCAB14, DDX25, NEDD4L, ZNF627, PDLIM7, PARP2, IFT57,
RPF1, SNRNP27, KCNE1, CCDC91, FAM185A, GPR108, TRIP11, EIF3J, EIF4E2, RNPEP, B4GALNT3, BIRC5, LRP10, FBXO21, PRPSAP2, ZNF622, UBE3C, GPANK1, TRPM7, CHP1, ATXN7, NEBL, DNM3, UTP14A, NF1,
COL11A2, CLN8, PUS1, DDX60, PLCG2, BRINP2, LTBP4, GPI, CNPY4, KATNBL1, ARID3A, GPR107, ADGRL3, BAZ2A, STK17B, RAB3B, DNAAF3, ARHGAP20, RRN3, COPS5, IFT80, ATP8B2, LHPP, CLIC3, CRYBG1,
DLST, SPON2, MTX1, DLGAP3, PECAM1, RAB11B, IFI44L, HS2ST1, PI4KA, ATG10, PIGQ, CTBP2, GPLD1, FKBP8, GPN2, AMZ2, OR6P1, PARP12, RNF217, GCNT3, TMEM219, CCDC51, ISYNA1, TUFM, TMEM69,
DCLRE1C, SCAP, NES, AGPAT1, ZC3H11D, NECAB1, RHOT2, CFAP69, MED1, ABCA3, H6PD, LPIN3, MKKS, MAN1C1, WASHC4, ADH7, ESRP2, TLX1, KDM8, ENTR1, PLRG1, SERPINI1, ZNF250, RXYLT1, RHBDD3,
RAB40C, DUSP7, SMNDC1, ARHGEF1, PLCXD1, OAZ3, PPARG, GAREM1, SOCS6, TMEM167A, RRP9, AHI1, PCLO, ARMC6, DDX17, ALDH5A1, ZNF41, GPAT3, MROH2A, RPRD1A, PTH1R, SFXN2, CAVIN4, STARD3, CLNS1A,
ANTXRL, MRPL2, SERF2, TEAD3, MAPK9, UBR5, IQANK1, SSH2, PPM1A, PIP5K1B, RBCK1, TRIM32, DONSON, FLII, CYLD, PIEZO1, COMMD9, PTS, HACD1, ATP6AP1L, SMIM8, DYNC1I2, ZDHHC3, RACGAP1, FIZ1,
PKP4, CXCR6, NR1D2, GARIN5A, RAB28, PGAP2, DNAJC6, ARHGAP29, NXPE4, MAML2, SMAD4, TRIM23, AGA, POLR1E, CLCN2, TCEA2, EIF3G, TRIM33, PTK2, DHX35, ECE2, OR8D2, RMND1, SESN1, KDM1B,
HEATR9, S100A16, PACS2, TIMM50, ATP2A2, RHOBTB3, SLC29A3, DNM1, NPFFR2, PLAGL1, ERI3, CYB561, SMARCA2, PRPS1, F7, BIRC6, ZNF181, TMEM201, LIG1, TSNAXIP1, MMP24OS, PHLPP1, UBFD1, DGCR6L, BLTP3A,
STAG2, APAF1, CNTD1, WBP11, ALG10, PFKFB3, PDXDC1, USP21, PRSS21, ANAPC1, ACAA2, GID8, C2CD4D, PLEKHO2, CLTC, TLR1, TBX15, EFCAB13, GPR3, HPN, BRCA1, APC, MGME1, BLOC1S3, SETD5,
UGP2, MYL3, ESRRB, SEC14L5, RIC8A, ARC, SPC25, PMPCB, MLLT1, CUL4B, RPL30, CEP41, PAGR1, PDE5A, AGPS, PLIN3, MAP2K5, RNF38, GPATCH2L, USP40, METRNL, DCTN4, TAB3, PSKH1, AGBL4,
MRPL10, RASSF7, PDSS1, STX16, TMEM164, ZNF48, TNFRSF10B, ZNF180, CHST12, ASB3, PSME3, RPL36, TTC14, ACTL10, PDE4C, GH1, SPG21, CDHR2, SPEN, SHANK1, PDK4, ADI1, HERC4, ZNRF2, TBC1D24,
DTX3L, CUL4A, ATP6V1C1, PRRG4, SH3BP5L, ACAP2, ZDHHC6, DDX23, PURG, ADCY4, AK9, TOP3B, TSR1, PPP2R3B, UQCRB, XRCC2, ZNF101, ABCA7, ATRIP, ZNF814, FTSJ3, TACC3, SIDT2, RSPRY1, HDAC7,
RUFY3, UBE3D, GUK1, IVD, GFI1B, SCAND3, CCDC117, NUP42, MRPL9, GM2A, PLAGL2, KIAA0319L, MAP3K5, NCBP3, HBD, TESK1, LSM14A, ODC1, DHRS2, VASH2, CX3CR1, NIPBL, GABRP, TRBV6-8, RNF26,
DSE, TLR5, ESRRG, ZCCHC8, PCDHGB6, RBBP4, HIVEP2, PRRC2A, PKD2L2, CD164, VPS9D1, SLX9, C1orf105, SIAE, GRK4, SEC23B, FAM117B, LEF1, MAP3K6, DENND2D, TIA1, CCSER1, EHMT2, PARP1, CEACAM19,
RRM1, ANKRD53, FHOD1, CD33, PRORP, TUBG1, GPR52, MZF1, PPP6R1, LZTR1, PDLIM5, CUTA, ATG4B, STING1, USP36, NELL2, NXT1, RHPN1, DPP8, ANKS3, SNRNP200, PTGER4, ZNF230, GPN3, TRMT2B,
PPM1F, FEN1, PIK3R1, ANK1, GRWD1, SUN2, MAP4K3, TMEM161A, NUAK2, PORCN, DTWD1, ZNF10, SLK, SEPTIN1, ABT1, ACER2, NCKAP1, MTMR7, UNC13D, IDI1, IGLV3-32, OR5B17, MMP19, COQ10B, CDC123,
FNDC3B, CPOX, CACNB4, IRF6, KAT14, RNF151, MYL7, KRT10-AS1, RPAP1, PDZD8, TXNRD2, NCAPD2, BMS1, AGXT2, KCNH7, NDUFAF4, DDX21, WDR5B, TOP1MT, ERCC3, APBB2, TSGA10, PAF1, SLC15A2, TMEM139,
MTMR12, HK3, SAMD11, TANK, UBTD1, CHMP3, RBM47, SHC2, STEEP1, GATAD1, MIF4GD, DPP4, RPL24, CLDN24, ADTRP, RTKN2, TFRC, FTO, YIPF4, KCTD9, PNPLA2, ASPA, BFAR, POLR2J3, TP53I3,
MECOM, TUBB6, IFT25, AUNIP, PPP1R26, MTHFD1, YY1, RAD50, CLN5, CBR1, KCTD5, PTPN22, MLLT6, PPCS, LEMD3, PQBP1, ZNF319, POPDC2, CBFA2T2, CPM, TMEM72, CD69, ITGB3, B3GNT4, ZNF749,
SNX9, AHCYL1, DYDC1, SLC26A11, RMC1, HOXC9, TEX2, BNIP2, RANBP17, SLC41A1, DET1, LARP4B, WDR59, ERLIN2, TPCN2, C16orf86, TM9SF4, IL6, UPF1, AP2M1, COX7A2, ARL6IP1, CYP2R1, KRTAP4-6, PGM2L1,
ANO5, TRAF3IP3, ADAT3, CDK5RAP1, FXYD3, TTC17, ESCO1, SLC39A14, GANC, KIF4B, C1orf226, LOXL3, TMEM53, CSRP3, MRPS17, PSMD7, PLAC9, SATB1, SAXO5, INTS1, CFAP68, RBM5, CKAP5, OSBPL8, LTBP1,
IL40, AGPAT5, RTKN, PURA, ZDHHC18, TLE1, ADGB, MAGEC1, RIT1, KIAA0040, ZNF79, GFPT1, RWDD4, AP1M2, PCGF2, AZIN2, CARINH, PDIK1L, P2RX1, PTAR1, SMAD3, EZR, ANXA4, ZNF136, RNF213,
HMGB2, RAP2C, VSTM4, ISG20L2, AARS2, ANKRD37, POLR1C, TUBA1C, KLHL12, BCL2L2, TFPT, SLC18A1, E2F4, NFE2L3, GALK2, TRIML2, TRIM15, OGA, RAVER2, USP24, EIF3B, HDGFL2, KRT15, UNC119, KBTBD2,
WSCD2, DEK, RTN4, GLB1L3, CRBN, ADCY7, MIS18BP1, LRP3, SH3YL1, TIPE2, SNRPD1, PRMT5, SOD2, ACSL3, CYRIB, ORC3, PLK1, FNIP2, GPR68, NSUN4, KLHDC4, CSN1S1, KCNN3, RC3H1, ASCC3,
NFASC, DUS1L, AIRIM, SIX4, TRAPPC2B, MMP9, SMO, UQCC6, PACS1, MXD1, ACOT8, TNFSF13B, PHYHIP, CCM2L, CYP19A1, LYVE1, PDCL, TMEM243, AKAP1, SRI, PPP1R2, STMN2, CNIH3, N4BP2L2, TANC2,
FANCM, C6orf163, PEBP1, MICU2, GPS2, MAGI3, SLC6A7, TASOR2, OR10D3, BYSL, SULF1, PDIA2, CHPF, MYEOV, RTTN, GCNT2, STRADB, CUL2, WDR7, CADPS, TMEM8B, PNISR, IL7R, RMDN2, TTN,
ADH6, LTBP3, NAPA, TRIM54, ARK2N, UBE2D1, KCNK15, DTD1, FAM149B1, C2orf92, RECQL5, CCNL1, PTPRU, TOP2A, EARS2, GBA2, FKBP7, XRRA1, HDAC5, MRTFA, P4HA1, ZNF280D, IL1RN, TBC1D12, DAB2IP,
FRAT1, CDK2AP1, PNLIP, KCNQ4, FDPS, ZER1, MAGEF1, HLA-B, PSMC5, CABLES1, DRC4, PPP4R2, PPP1R12A, NUDT6, TNFSF9, HBG1, FAM187A, DCTD, CCDC15, SMIM7, F2R, MPHOSPH10, SAMD4A, SRSF4, OR52I1,
CIZ1, AKR1B1, HNRNPH3, RAB11FIP3, ZNF334, ARL1, POLR2E, THAP12, HAUS4, FAM20B, DLGAP1, SENP6, FZD7, MCPH1, RANBP9, KRT13, ICAM2, FBRSL1, PPFIA2, KATNA1, MADCAM1, CNP, ITK, NSMF, ABHD16B,
TAAR6, CREB3L4, PLA2G4F, MKRN1, PLB1, TMEM168, UBE3A, PUF60, CCHCR1, UCN3, RBM18, CEBPG, SLC16A1, TSSC4, SMG6, TSPAN10, GPR19, NEK6, TSEN34, TNFAIP3, ROM1, RAET1E, SUMF2, ADCY8, CTXN2,
TMEM200B, TLNRD1, UBE3B, CCT8, FAM114A2, RPL28, DDHD2, OR7A5, PTDSS2, ITLN2, OR13C5, PHKA2, CCT3, PHF20L1, CYP4F2, MDFI, CRIPAK, MAP3K7, RAB3IL1, TAF5, TGM5, C19orf47, ATN1, NOP16, AKIRIN1,
RTCA, PTPRA, NEK2, MGAM, CSRP1, ACSBG1, DYNC2I2, LRRC24, BTNL2, SPMIP11, PPIL1, GSTO1, CCDC157, CCDC159, IGF2R, RPL9, AKAP13, CFAP92, ZMYND10, GPX3, GMCL1, ZNF711, ADAM10, RGCC, C1orf116,
BAZ2B, H1-3, RARG, TAX1BP1, KHDC4, TINAGL1, GLCCI1, VEPH1, SAMD14, MYO9A, PLCD1, ERCC6, ZBTB20, ZNF326, MND1, RNASE4, LHX5, MRPL54, PLAAT4, H2AC18, MRPL27, PLEKHG2, LMAN2, PRR14L, CORO6,
SYT1, TMEM94, PJA1, BTF3L4, TMEM254, PROM1, GHR, CAMK2N1, RAD52, PMF1, OAF, TAF4, COG4, HELZ, CDC25B, RXRG, PIGT, OR2B2, NDRG1, SERINC2, PFDN5, NR1H4, PPP1R11, ABCC9, OR9A4,
FGFR3, MAN2A2, TBC1D29P, CCPG1, KCNK5, AIFM3, SVOPL, LEPR, ASDURF, TGFBI, CNTN2, NDC80, GABRB3, KITLG, TAPT1, NCOA2, SLC7A8, ZNF155, DORIP1, CBL, ITSN2, OSBPL6, ZNF148, ZNF672, FGFR1,
POLR3A, DDX42, GSPT2, CYP27B1, IER5, GRIPAP1, NFATC1, ARHGEF25, ZDHHC12, YAE1, USP19, PRDX1, MAJIN, POLR2H, HAT1, NISCH, ATP13A2, CSDE1, RAD51B, MFSD11, ATP6V1H, TNFRSF1B, BTBD3, TRIM22, STIM1,
VASH1, DCAKD, HSD17B6, POLR2B, DOP1B, BCL10, URM1, ATP2B1, BCAP29, DNAJC7, DLG1, ERLIN1, ANXA7, DKKL1, ERGIC2, ZNF433, TBK1, MAP7D1, PHLDB3, PARPBP, RIPOR3, TMEM143, WIPF2, LIMA1, GPAM,
TBCC, RFNG, NFXL1, GOLGA8A, ZFAND3, GNL1, MYH8, ZNF444, ESAM, EFCAB9, ADSS2, SSBP2, MTCL3, MMADHC, RAC1, UBE2H, BAZ1A, TIMM8A, SLC16A7, FBF1, ARFGAP2, ARHGAP12, CRTAP, IFITM3, PKN1,
HYCC2, NFKB2, MMP3, PIK3R4, B3GNT5, TRMT112, TNFRSF4, SMARCC2, SLC30A6, MAST3, RILPL1, RPS16, NINJ1, PFKFB2, YARS1, COCH, RAPGEF3, TXNDC5, TRIM55, PHACTR4, TAS2R3, PRDM1, TLK2, LLGL2, RNF185,
HYOU1, ERI1, SLC35E3, TMUB2, CPS1, TMIGD3, PAN2, ZNF583, MPV17, NDP, GON4L, ZZZ3, DOCK9, DNAJB2, PLEKHM1, PSTK, FXR2, KIF20A, PRKD2, RAE1, CAT, WNT11, TRBV18, FABP6, MED15,
PABIR3, RPTOR, FZD2, GPC1, SLC43A3, LZTS3, OR4K2, ADPRH, NPM1, REXO4, MBD6, IL34, RHBDF2, QKI, RTCB, RSBN1L, LSM8, IMPA2, HEXD, UFL1, PPOX, TMEM101, ACTR8, CRTAM, PACSIN3,
RAD21, PROSER1, TNKS, RYR1, DLX5, EIF1AD, IGLV7-46, TSPAN2, MTSS2, CAPZA1, CLCN3, TM4SF19, ZBTB38, DUS2, TRAV8-7, KNL1, PPP6R3, SIGLEC15, OR52I2, MSH4, PTPRN2, FZD1, ATG16L2, NASP, ZNF667,
KAT7, ELF1, PDLIM1, VSTM2A, DCAF10, PHACTR1, NOP58, FLOT2, ANKRD55, GET3, CCDC142, GLYR1, MPPED2, NDRG3, PIP4K2C, WDR12, DAB1, COX20, NR3C2, EFL1, PPP1R8, PPP2R3C, DDX10, SLC26A2, NRTN,
NUDT21, FBXL18, NFS1, PYGO2, MEGF11, ST3GAL1, PPM1H, SBF2, KLHL5, ZBTB7B, ZNF337, TMEM181, TNFRSF1A, GABRA2, LURAP1L, KCND2, NEU3, NRCAM, EXTL1, TTC3, KANK4, TOP2B, ZNF784, DIS3L2, PMFBP1,
MRPS23, WRN, NDUFAF7, HS3ST1, RPS2, UBE4A, PSME3IP1, HNRNPUL1, PPDPFL, NFIL3, NAP1L1, FCN3, RPS23, ZNF765, SNRPD3, TK2, NUBP2, TMEM150A, YWHAH, ZNG1C, TRAF3IP2, PRR7, DDX41, YBX3, MSL3,
GSG1L, RUNX2, SDR42E1, B4GALNT1, GPR146, DRGX, ZNF689, TLR10, SNW1, RCN3, OR13C9, COL9A3, VPS37A, ABCB6, YTHDF2, POLG2, PDGFRB, METTL16, MPC2, GLIS3, TSSK6, DDX5, YTHDF3, TENT4B, ARPC4-TTLL3,
MFAP3L, STAG3, EP400P1, MCF2, DENND4B, DENR, EXD3, HIP1, C1orf50, CFAP210, TRIM2, C11orf97, MTIF2, UXS1, MED13, MOB3C, EML3, MARS1, ACVR1C, GART, G6PC3, PLEKHG5, EYA3, ATE1, GYPE,
COL2A1, DXO, TMBIM6, CYTH1, SUMO3, ZNF274, PGK1, MYC, SEPTIN4, VPS13D, OR6T1, NCF2, EOGT, APBB3, SORL1, USP33, ATP11B, FAH, ADORA2B, GK, ZNF500, MARK3, PEX2, SLC1A3, BAG3,
FUNDC2, NANOS1, PDE4B, USP53, DGKB, PDHA1, ATP5F1D, PPP3CB, COMMD10, LRRC4C, NUF2, CHST9, RALA, SAR1B, DNAJB4, METTL26, LARS1, LCOR, EAF1, CFTR, XRCC4, MTFR1L, SAV1, MEIS2, CASP2,
RALGPS2, ST6GALNAC2, FOXL2NB, PPP1R3E, OOEP, ATXN2L, ABLIM3, CBLB, SPDL1, EDIL3, FDXR, P2RX5, TMEM229B, TRNT1, ZXDA, NDUFAF2, YRDC, RCBTB1, ACTB, CCN1, HLCS, UBE2J2, TSPAN15, B3GNT7, COL14A1,
ECH1, IFT122, DPEP1, CXCL16, MGAT4B, PHTF2, DUS4L, MEF2C, TOGARAM1, ATP4A, PPME1, NFIX, KNCN, MAPK14, INO80D, TMEM247, STEAP1B, MTNAP1, FANCD2, GRIN2C, LCMT1, EXD2, RASGRP4, SSR4, MYG1,
TAF12, TESC, RPS21, TBC1D25, DNAAF10, OTUD5, HSF1, GREB1L, C10orf55, PRKCE, ICE1, GBGT1, CMTM4, CFAP144, ECE1, TPP1, VKORC1, ANKRD13B, PEDS1, RNF11, POU6F2, ROBO1, NEO1, COG2, PRTG,
ST3GAL5, BUD31, RNF6, P4HB, PLCD3, FBXO2, ABI3BP, TGOLN2, AIMP2, TIMM10, SYT17, CBX3, NSMCE3, CD59, IDH3A, TRMT10C, DSCAML1, CHD1, CDCA3, EBF1, TBC1D32, SRPRB, SGPL1, KCTD6, SH2D5,
PCDHA1, MRPL51, HACL2, PSMG2, CFLAR, ABAT, CRB1, ZSWIM9, MUS81, CARTPT, FAM194C, PNKP, RHCE, PSMA3, DYNC1LI2, SEC22C, DHX9, ASS1, PRMT9, SAMD7, CPB1, SLC34A2, PLEKHA8, GLIPR1L1, TMC6,
FSHR, NSMAF, JAK1, COPZ1, FTCDNL1, SHMT1, KCNC4, AAAS, OSGIN1, RUFY2, AARS1, PLA2G15, HNMT, CAPN12, SLC10A7, DHRS13, ZYG11B, RHBDD1, TSC1, SLC27A5, ATP11C, THEMIS, ILRUN, CXorf58, SLC9A6,
ZNF770, ZFP36L1, KANSL3, FBXO7, KMT2E, SLC35B1, LIG3, FCHO1, RBM6, LRCH3, SELL, TBC1D13, GNAO1, PSME1, TMEM40, TKT, PNRC2, IFI16, TMEM232, PYROXD1, REEP4, GNPDA1, SUCO, TBX4, MMRN1,
CIBAR1, SFTPB, ZC3H4, MAGI1, COL28A1, DCAF6, LYZL4, WASF2, ASNSD1, SPAG7, FETUB, PPL, MTRR, SELENOH, HSPA13, BFSP1, CPE, BCL9L, TRAV8-4, COA7, CEP19, HOXC4, CDK19, IFNAR2, SNX4,
AGGF1, ZNF3, CAMSAP2, CCR7, STRAP, RAB5C, MLH1, ATG4D, KLHL10, ARHGDIA, MAGI2, SLC22A5, FTSJ1, NAA80, STXBP3, CDK1, REXO2, GPD1, OR5BS1, ASB17, MICAL3, CAMKK2, LRPPRC, DYNLT5, SLC29A2,
PPP1CC, GATAD2B, KRTAP6-2, RDH10, ATG4C, NUP107, EOLA2, IFT46, MAP3K3, MORF4L1, PSENEN, DNAAF1, NDUFB4, USP1, TRAM2, STAT2, COX6C, CCDC30, PANX2, NRXN1, CLASRP, B4GALT7, ITGA2B, MATN3, TMEM174,
EFR3A, TBC1D22A, DSCR4, GTF3C2, SLC3A2, CCNB1, SPRYD7, MIB2, MIR9-1HG, NRN1L, OR2Y1, LMCD1, AGT, CD22, SHOC2, ZFP69, ACIN1, RBM14, PNPLA7, TMEM192, DUSP29, ACTN2, NUDT5, ACAT1, PPARGC1A,
TXNRD1, ITGAM, MCOLN1, CLEC11A, BLM, BTG1, MYBBP1A, PLN, ETNK2, RHOV, CRABP2, VGLL4, MPST, RAB35, PLA2G6, TXNDC2, E2F3, HDLBP, PIP4K2A, STK33, USP15, STK25, PIAS2, KRTAP10-6, YAF2,
TRBV12-5, GINM1, PPM1N, JADE1, COLEC10, NOS3, N4BP1, PRKDC, WDR11, EXOC7, XPA, CARD14, PAGE5, MYOM2, USP5, TEKT1, CCNI, SH2D3A, SMYD2, XPO7, WFDC3, CYP2E1, PHLDB1, ANGPTL6, PLAC8,
TBC1D30, GALNT11, NTAQ1, ITGA7, PFKM, PSEN2, PIGK, PIP4P2, EXO1, GATD1, SNRNP70, GABPA, CDH3, LYRM9, ACO2, INAVA, URGCP, ZKSCAN2, KIF18A, EIF3A, BRMS1, MRPL15, CCDC88B, GTF3C5, RBPMS,
GPSM2, CFAP107, BBS5, STN1, TRNAU1AP, PLBD1, BRD4, ATP8A1, METTL14, ST6GAL1, GOLM2, RANGAP1, ZNF605, IPO11, KCNAB2, ATP2A3, ARAP3, RPL36A, NOL12, SOX18, F13B, GLYAT, PRSS16, SPTBN5, UBB,
GIMAP8, TCHP, MCRS1, CD82, OR4X2, ALDOA, PRCC, OLFML2B, SEMA4B, RPL19, SOX5, URB2, LNX1, MAP3K4, USP51, SCRG1, SNRPF, UTS2B, ZNF496, TMEM63A, EIF2B1, MT-ND5, CYREN, ACSF3, TNS2,
TP53TG5, RWDD2A, LEFTY2, CCL24, ITGA6, AMIGO2, CPSF6, DIDO1, C14orf119, PROKR1, REL, MFGE8, LITAF, ALKBH2, SAP18, H2AC21, FBXO22, ABCE1, TEAD2, STATH, IGSF11, TOPBP1, EXPH5, SSH1, TLCD4,
TRAPPC3, OR5L1, TCHH, SMPD4, COX15, EWSR1, SNTG1, FNIP1, SART3, RGL2, FAM20A, NDUFB5, BARD1, NMNAT3, SUPT4H1, TLE5, ZNF425, AIF1, AK5, GCN1, CKS1B, ZNF662, HYDIN, TTC39A, CROCC2,
NBEAL2, IGLJ3, PES1, NDST1, DENND2A, NCOA3, TIGD4, ZSCAN10, DGKA, CCM2, ZNF432, SHFL, PPIF, FBXO38, CTDSP2, ATP5F1B, PPM1D, RIC8B, DIP2A, MRPL46, WDR91, PPP4R3B, EGLN3, DPY19L3, SGIP1,
TGIF1, RNASEH2B, UBE2F-SCLY, LSR, BRD1, OSBPL7, RNF144B, CES4A, ENO1, BICDL1, ZC3H14, SPG11, SERTAD2, HIVEP3, MAZ, PIEZO2, SRRM5, HSP90AA1, GDI2, DCAF1, CP, CYP27A1, GNAL, ZNF428, TTLL9,
RBM3, IPCEF1, TRERF1, GLRA3, FAT2, ZFTA, THADA, SNX29, PAIP2, TXNL1, GTPBP2, RPS24, RCOR3, LDHA, DUSP9, LENG8, NCAPG, SNX24, FBXO48, BBS9, MS4A4E, WDR74, TRIM6, GSTZ1, BBC3,
SELE, ZDHHC4, HDHD5, FHIP1A, TAF7L, C11orf71, MYL4, NAT1, CD55, FCGR2A, RELT, B3GALNT2, ZNF121, POLI, FAP, ATP1B1, C1RL, SAP130, SIPA1L3, AP3M1, PRPF31, GOPC, LGALS14, GPR160, OGFR,
WDR62, OST4, PXN, GPRC5B, SLC17A5, MKRN3, RAD18, SUN1, C1QTNF3, SP140, UTP18, MKNK2, CHMP1B, EBAG9, FBXO46, TRAPPC13, ALG1, OLFML3, LRP5L, PARP9, MTCH2, KLC4, SBK3, ZFC3H1, NBN,
KDM5B, AP5S1, ADNP, EXOC6B, PTK2B, NAALADL2, FIP1L1, ACTR1B, POGZ, CCDC7, TCAF1, FBXO3, H3C1, ANXA11, NGRN, IGLV3-22, MSH6, FPR2, BAD, ZMYM6, SLFN13, HADHA, ZNF616, HACL1, CTCF,
PKD2, CALD1, LRRC9, ELOC, EIF2S3B, HS6ST2, CBX8, GMEB2, ANO6, NAGK, RBMX, RPL36AL, MAN2C1, BRME1, SLBP, SASS6, CHURC1, GCC2, NEDD8-MDP1, OLA1, SF1, HEXIM2, RALY, LRRIQ3, CCDC22,
TTI2, ZNF747, COX4I1, ARHGEF33, ARMC1, SF3B4, STK35, CATSPERZ, ETS2, RUSF1, KIAA1586, MXD3, HTATSF1, CLDN23, EPS8L2, FAM9B, RPS11, CIAO3, RILPL2, RPS8, ADGRL1, NET1, SMARCE1, UBXN1, ZNF546,
SPECC1, BID, FGFR1OP2, UMOD, SF3B3, DST, FBXO27, DOCK6, SPAG5, DPM1, GLO1, SLC25A31, IFT54, SYNJ1, C11orf96, GSTA4, OR10C1, ACLY, COX7A2L, SYT3, INPP5A, SYCP1, ARCN1, ZNF335, PTPN23,
IMPDH1, RRP1B, COX6B2, PWWP3A, PRXL2C, SP2, FAM135B, CNOT8, FSD1, CDR2, SIVA1, DBF4, MAP9, SULT1C2, VARS1, INTS14, UMPS, ASPNAT, CYC1, ZC3H18, UBXN7, NGDN, CDH5, KCNH5, TOR2A,
NOC2L, AKT1, PLOD1, KRT27, LAMB1, SDF4, MCFD2, GSTP1, SEPTIN7, SNIP1, RPL3, AZU1, SIL1, NOL3, HPDL, TRPC5, TLCD3B, PTAFR, KRTAP22-2, MEAK7, AKAP7, TAF1D, KLK6, PGAP6, XG,
SLC25A15, CUBN, ASB8, FAM227A, SDF2, ARPC5, NACA2, SEL1L3, PSMD12, RBBP8, EIF4EBP2, RNF215, LRIF1, NUDT17, SAMTOR, ZNF398, CTSS, CTAGE1, TAC4, SAMSN1, CASP6, TOB1, RGS3, POLR3GL, CCL23,
DENND3, SLC12A1, WIPF1, PLA2G4D, CAMKMT, APOBR, MRO, BBS12, PCNX3, IL13RA2, CAP2, PEX10, TTC12, NAALAD2, WEE1, SPATA17, ZNF217, TTC6, DNAJC8, COX14, HSPB1, RPS25, UBE2E1, SLC25A34, XPNPEP1,
ZNF169, UBA6, C1S, SIN3A, CEP250, ATP2C1, FAM193A, NOX5, GORASP1, EPHB4, CARMIL1, ICAM3, OSCP1, MFNG, TMEM38B, CDC42BPG, CGGBP1, WDFY3, TRDN, CTNS, PNP, OR7E24, TMEM67, CLSTN3, COQ8A,
QTMAN, TTC21A, SARAF, ATG7, MEMO1, APBA2, CFAP299, DDX46, SCPEP1, RPAIN, TOMM40, HERPUD1, EXOC6, CELA2B, EPSTI1, TUBB8, ILDR2, ZNF606, ZNF710, ZNF75A, PPP1R42, DBNL, ADCK1, NECTIN1, ZSCAN30,
SERPINA3, WAC, WDR64, DUSP16, HMGN2, EXOC5, SRP68, SDHB, ZBTB9, TET2, STAB2, CRYBA2, H2AC11, EEA1, UBR3, ARRB2, SPATC1, TRIM64C, ALDH9A1, SUPT6H, PCED1B, ZNF346, TOR4A, ZNF683, DDOST,
EPC2, MEGF10, KANSL2, ELK1, SDCCAG8, REV3L, DAO, JMJD1C, CBR4, ABHD16A, RAPGEF6, CALR, VSIG10L, ARRDC2, TRIM45, RIMKLB, HDAC6, ALS2, MRPL14, TMCO2, TNRC6C, ATP5MF, COASY, TEX101, CHCHD5,
PTBP2, ADGRV1, PHC2, ITPR2, SLC9A5, LIN7C, ATP8B3, SART1, MCAM, SCCPDH, PARN, ZNF404, CSNK2A1, CALHM6, NMU, OR10V1, AP1G1, GRIN3A, EPHB6, RABGGTB, WDR18, CACUL1, DNMT1, NUTF2, OSBPL1A,
IFT20, STK10, VWA7, ZNF33A, IER2, NSUN7, KCNS1, NUS1, EPHA1, NCSTN, MCM2, RMND5A, MDK, MMAB, GNPTAB, KCTD18, HSD11B1L, LEMD2, PTPRZ1, MAPRE2, ENTREP3, SERPINF1, PLS1, USP6NL, RELB,
TIPARP, CLEC4F, EPM2AIP1, SRA1, MRPL37, GLB1, MTRF1, MRPL52, COPS7A, AUP1, SFPQ, ARHGAP33, TGM4, PRSS2, TEX22, PRELID3A, RBBP6, TIGD5, SMIM36, BRAT1, IFT52, FBXW8, TXNDC12, NUP37, TPR,
WDR49, ATP6V0E2, KLK15, MYO7A, PTPN18, GEMIN6, SPRED1, MYL5, HNRNPC, NRSN2, ORMDL3, PIGC, SMU1, RASGRF1, GALC, COA6, TARDBP, AK4, ZCWPW1, ATAD2, ST20, KLK9, ACTR6, PAXX, SYF2,
KCNQ5, PALS2, AHDC1, RGS13, SEC23A, TRMT13, SLC35F2, PLEKHB1, TERF1, CORO1C, C17orf113, LMO2, ALG3, PTCD3, SLC71A2, ABHD14A, SLC45A4, PTCD2, BTN2A2, HAUS2, FAM8A1, GABBR1, ZRANB2, DEMA1, ZNF862,
FUT1, ZSCAN2, KRABD3, GMNN, TXNDC16, AGBL3, TEX9, ZNF385B, VIRMA, TXNDC15, TUBGCP2, TOR1A, MSH5, DUSP13B, GNA13, ARL5A, ADAM29, CFH, FNBP1, P3H1, ABCF1, TRHDE, TBC1D1, LRRCC1, GOSR2,
ABCB5, FOCAD, CALM2, CLN3, CES1, SMCO1, RAD54L, SNX30, TJAP1, TRABD, DCAF7, BRD10, COX19, METTL9, PTPRM, ANKRD54, GK5, RBM4B, AURKB, CNNM3, SSUH2, SOX13, ELAVL4, LDLRAD1, RPL5,
RNF111, FGF12, HNRNPH1, SLC4A5, LGALS3BP, HP1BP3, CTXN1, PHLDA1, FASN, MRPL55, RASGRP3, C1orf122, ATAD5, PAGE2B, FMN2, ARL5B, RNH1, KLF7, PLAT, CCNB1IP1, SLC41A2, TPK1, GNAQ, KIAA0753, LRRC34,
SLC25A53, SF3B2, SH2D6, CDH9, ZNG1E, RASA2, PCNX4, SPAST, DVL2, IQGAP2, DOCK4, LRRC28, CSPP1, PSMB1, EIF2S2, MTO1, WIF1, MSI2, NT5DC2, FOXJ3, ADNP2, PIK3IP1, SMURF1, CDC6, MCUR1,
CACNA1D, CLDN6, TANGO6, HNF4G, GLMN, NKPD1, AGO2, XBP1, CTF1, TMC8, ZNF837, MAP3K19, PSG11, TEC, RCL1, HMCN2, S100A5, FAN1, NME4, GTF2F2, ATXN7L3B, CAMK2G, SCN2A, WDR27, PPAT,
MAPK12, IFIH1, ARPC1B, NT5C3B, PSME2, PIGX, KDM7A, SPAG4, ALG2, GAB2, WHR1, TXLNA, ACTL6B, FFAR2, CHD8, DNAJC21, MTA2, COA1, PITPNM1, NEDD9, NBAS, IL17RE, PLA2G4C, TXNDC17, OXCT1,
SNAP47, ZNF268, APLF, EPB41L1, MTREX, HPCAL1, PITRM1, FNDC3A, SLC44A1, ATXN10, TUBB3, FN3KRP, BRF1, FAM177B, UBASH3B, STX2, KCTD16, SLC26A3, PTPMT1, STXBP5, FAM168A, NEB, MTCL1, BCL9, ACSS2,
MBD3, SAFB, THBS3, ATR, PSEN1, RHOD, GANAB, ZNF213, SLC36A1, BUB1, TRIM34, HHAT, SHF, NUP93, PSMD8, RYK, ANKRD13D, TM4SF18, ACADSB, CC2D1A, KCNK1, ZNF571, LSMEM1, MLX, ZFYVE9,
QRICH1, ESYT1, TUBD1, ZNF408, NCOA4, NPLOC4, SRPK1, MCMDC2, PDIA4, KLK13, BACH1, SNRPG, MCM4, GTF2A1L, ANKRD36B, MPDZ, TXNDC9, FMNL2, FRA10AC1, ATIC, ETFA, MCCD1, PPM1B, SQSTM1, EPHA10,
SLC35A1, APLP2, ZNF638, BICD2, RTN4IP1, KDELR1, SLC25A10, BRF2, PET117, HERC5, CCDC47, RNF43, NOSTRIN, PTOV1, ABCA2, SMIM23, HERC3, DISC1, TSPYL4, GUF1, TMED7, KCTD4, GALNT15, TICAM2, PCDHGA10,
KRTAP2-4, ATP6V0E1, PCYT1A, STX11, ANKRD11, HNRNPA2B1, C18orf54, ZNF146, PMM2, PRPF38B, MRM1, MTHFS, SH2B1, PGM3, RPL35A, SMARCA4, SPEF2, MISP3, CEP72, NAE1, MYOM3, HNRNPA3, CCDC180, CLPP, DUSP3,
MS4A13, BLOC1S1, ARHGAP6, ELMO2, ANAPC13, P2RX3, NBPF9, ZMYND19, ATP5PD, EFHB, DEPDC1B, NWD1, DCK, CYBRD1, SLC35F4, FRY, UVSSA, RAD51D, CYB561A3, DEPDC1, HNRNPL, CEP95, SREBF2, PPT1, TSLIG3C,
HSD17B11, SRSF9, VILL, ZC2HC1B, APRT, SRR, GPR155, ADGRG6, HMX3, FAM174C, LSM10, SERPINI2, PDGFRA, PRDX5, NR0B2, ICMT, UBAC2, NLRX1, PHYH, GNG12, TMEM178A, PPP2CB, TLR7, ADORA1, C11orf65,
VANGL1, NDUFB1, KAT6A, G3BP2, SREK1IP1, POFUT3, ADAP1, WDR41, CSTF2T, CLPTM1, OR2L5, SLC35E4, NME9, BTN3A2, FBXL5, UBR1, TRPC4AP, RASL11B, C3orf86P, PRDM8, PCDHAC2, CEP170, TNPO2, HNRNPM, TFG,
HGH1, MORN1, RAP1GAP, DQX1, NIPAL1, KLHL3, PARP14, GLRA2, RNF121, ARLN, LGALS8, STAU1, MSX1, ZFHX4, ARIH2, TRAIP, MTRES1, ADGRL2, NOP2, RCN1, RPS6KB1, UAP1, RAPGEF5, KLHL18, FHIT,
CHI3L2, HTT, CCDC43, HEPHL1, SNX5, ZNF24, MMP17, OGFOD3, EEF1AKMT3, ZNF7, ARMC10, COL3A1, AASDHPPT, WDR90, ITGB7, CCT6B, ITFG1, TMSB10, NARS2, DCBLD2, FMO4, ZNF594, REXO1, BCKDK, PEAK1,
VCF1, ZNF787, NCLN, BCDIN3D, CSNK1G2, INTU, PGM2, LRRC37B, CNNM2, KXD1, ADD2, RGS19, HIF1A, RCOR2, C19orf81, TBX18, DELEC1, ADH5, SPATA7, TMPRSS3, ABCD3, IGLV6-57, GIPC2, NUMA1, STX18,
STARD7, ZNF438, C6orf141, ZFPM2, SIRPG, ERMN, PAH, PPDPF, MOB3A, SLC38A5, SLC25A11, FOXD3, TMEM87A, CCDC8, SRPK2, CYP4F11, SETD2, KIF21A, CD99L2, C1orf35, HUNK, RDH12, AOC1, SLC6A8, TCTA,
WHAMM, CTTN, TMEM35B, DOCK8, SIRT5, MTA1, RNF123, CTSD, ZNF277, ZNF692, METTL25, RPL6, TSKU, TTYH3, DHRS9, NT5DC3, KDM6B, UBN1, COMMD4, TAFA2, YARS2, MRPL19, HEATR1, RUSC1, TMEM11,
P2RY6, ETV2, FUT5, CPT2, KPNA1, RAB27B, DDX1, ZNF675, MROH7, POM121C, KHNYN, MFSD6, PRKAB1, TMBIM1, FBXO24, CLOCK, UBOX5, CHFR, RABL2A, ERN1, DEDD2, SEPTIN11, OPRL1, ARNT, TMED10,
FERMT2, SLC35F5, AAK1, CTBP1, LRP2, TBC1D17, APC2, DPY30, POFUT1, IP6K2, DTX1, ZFR2, PDZD7, GABPB2, GSK3B, SLC26A5, ECT2, GNB5, TFEC, WNT7A, TMEM160, RPA2, DRC10, PPFIBP1, FAABTP,
CSAD, GPBP1L1, TCN1, FBXL16, METTL2B, MRTFB, STAT5A, MTERF1, UGT8, ZNF142, RHOG, VAMP2, HES4, UNG, NARF, C10orf90, TRIM28, PSMA7, SLC35D4, CIAPIN1, MAP3K1, C1orf74, CNOT12, TRIM50, FBXL17,
KATNAL2, FAAP20, CDCA8, HYAL1, SPTLC1, MAPK6, VSTM5, ST6GALNAC1, MAP3K10, NRG4, ANKMY2, TMEM187, NNMT, WNK4, EXOSC8, ERCC2, DAPP1, IL1R1, GCHFR, SCAND1, LEAP2, C10orf143, DUSP19, PLCXD3, EIF4G2,
MYO9B, ACSF2, KHDC1, LNPK, SLC38A6, KCNT2, EMP3, CD274, CLDN11, PCDHA6, TMEM18, LRPAP1, DVL1, PCGF3, CNOT4, DHX15, CACNA1H, RABGEF1, KCTD2, C1orf54, PGAP1, MOCS1, FRYL, GPR152, NOS2,
AP3S2, ENTPD4, BORCS7, NCKAP1L, MAK16, BICRAL, ZBTB17, HEY1, TEAD1, ZMPSTE24, TOM1L1, NBPF11, TRIM4, FRS3, RHOBTB2, DLL1, XIRP2, ZFP64, ZBTB16, METTL1, CPT1A, RRAS, IPO8, DECR2, RPS6KB2,
BCL6B, RAB3A, IL9R, NOXA1, MLKL, ZSCAN31, NKAIN1, RNF40, ROCK1, USP4, KLHDC8B, SENP1, TFDP2, SND1, SLC50A1, FNTA, ODF2L, ZNF669, PPP2R2A, HSP90AB1, CD226, TRAJ7, FTCD, ACP3, BCO2,
MAOA, TRUB2, SENP2, NKTR, IRGQ, MRPL32, LYRM4, ZMYND8, UBLCP1, ASAP1, ITPKC, WDR89, ZNF630, KATNB1, AHNAK, RBM17, LRCH4, RFX5, THPO, DTNA, TDP2, ZFAT, TRMT5, LUC7L3, SERTAD3,
CSNK1E, AP4M1, EML2, SELENOW, EXOSC7, PPP5D1P, CCSER2, FIS1, CHD7, STX12, PHETA1, MRRF, IFT70A, COQ6, CEP57, TREML1, PIK3R3, SPCS2, SLC26A4, BCCIP, LRRC43, PSMG4, BPTF, IFITM1, SHLD1,
CLBA1, EIF1AX, MAF1, YTHDC1, DCAF17, RALGAPB, DHFR, EEF1AKMT4-ECE2, ATF7IP, HSD17B3, MAVS, RASSF3, MAGED2, CCDC28A, HSPA1B, GDAP1, ESPL1, THAP3, TOE1, GSTA5, ARFRP1, C5orf34, ENPEP, SYBU, PEX11B,
LBR, DBI, SLC30A4, IDO1, COL23A1, PRM1, METTL3, VRK3, PCBP4, CAMTA1, FHAD1, AHSA1, DAP3, SLC16A13, NELFCD, PRDM16, RNPEPL1, MGST2, STK4, FOXRED1, SARDH, OPA3, CDHR3, NSD2, COG7,
MILR1, LRRN4CL, BLTP1, TRIM41, SH3BGRL3, ESPN, TRAPPC14, DEAF1, MLXIPL, EFCAB11, MOB1A, HSPA1L, AP2A2, CSKMT, GGNBP2, SLC35A2, ASXL1, ZNF451, RASIP1, MPC1, PIPOX, MED25, PAFAH1B2, KCNJ15, ZNF221,
ANKRD31, CDC37L1, TOP1, OR2D3, OXR1, TPT1, ANKLE2, ATXN2, MKNK1, NRG1, GNMT, ARHGEF19, RFC4, CCDC6, PLCG1, TMEM39B, ZNF595, PTPRB, ZNF394, DLEU1, MOSPD2, CAD, RBPJ, BET1L, MAN2B2,
ARHGEF2, RABAC1, ADAMTSL4, MAP2K7, SLC35F6, TNFRSF12A, MPP7, TOP3A, F12, ZCCHC7, CPNE4, BBOF1, MGAT1, HNRNPA0, SPRY2, PSMB5, DCAF8, TAF4B, CYB5B, GALNT7, OSR2, SEMA3A, KHSRP, CALM3, CRK,
RAB3GAP1, PLPPR4, TSHR, VPS51, E2F8, TRAPPC2, DDB1, GLB1L2, ZNF333, ARL4A, ACACB, OR2AT4, MAP2K2, SFTPC, FNBP4, COL19A1, ANAPC7, GSDMD, IKZF1, MRPL34, CDCA2, PRMT3, UBE2N, TRAPPC9, DBN1,
ZNF607, POFUT4, RRAGD, ZNF100, MYO1H, TERF2, FAM193B, MRPL20, PSD4, HFE, TBC1D23, LRRC37A3, LIFR, LCLAT1, DOK4, NR4A1, CTNND1, NDUFB2, CC2D2B, DMGDH, LHB, RFC2, AKT1S1, SEPSECS, PIP4K2B,
RGS22, CREBRF, ETFB, PHKB, PIAS1, MCM9, IPO4, DPY19L4, NHERF1, RBM27, UQCC1, PRSS8, CWF19L1, PRR16, TRMO, DNAH11, CCDC158, EFNA3, H2AX, GMFB, NACC1, CHD5, ANKHD1-EIF4EBP3, RBM7, TRGV11,
OTUD4, BTF3, CLASP2, LINS1, MARK4, ECI2, SEZ6L, UNC13B, LIN7B, SH3GL1, DALRD3, LAMP3, TMEM138, ZNF302, DCC, ABCB10, DCUN1D1, KREMEN1, RAB44, UBL4A, M1AP, SRRM1, SERP2, GMEB1, SOCS4,
EIF5A2, MED17, CPED1, MIF, IRX5, PRKAR1A, HTR3A, POMZP3, RAB11FIP5, BBS1, PPM1L, ANK3, TCF25, PRLR, GTF3C1, CFAP263, ANAPC15, PCBD2, CRIPT, BTD, DOLPP1, GBP2, KCTD19, CEP350, SPN,
AKNA, PRSS27, STRN4, ZNF696, SLC71A1, LETMD1, TP53AIP1, CPSF3, NHSL3, PSMB7, UBE2M, HSD17B10, GINS3, SCAPER, FANCI, STAT6, ENOX2, ATP5MC2, PDE12, HUS1B, MYCBPAP, KLHL22, RGS20, EEIG2, SLC25A40,
ZNF384, MAN1A2, ZNF445, DCAF12, SOCS2, MBD5, ZNF544, GTF2IRD1, CHN2, CACTIN, CPA1, NHERF2, ZNF514, APPBP2, IMPACT, CUX1, DESI2, TMEM183A, COA8, CDK2, FOXL2, UPF2, TMEM33, SP6, MST1,
TGFB1, TUBA3D, PCID2, SLC19A1, MRPL36, RHPN2, CLEC2D, ZNF836, BMP2, MELK, TMEM131, CNGA1, IL22, KLK8, GABRE, SDR39U1, DDX51, ADAMTSL5, TRBV29-1, ITGA5, SYK, ERAP2, TPX2, CTCFL, TMEM141,
GALNTL6, EFCAB12, RYR3, TRPM4, ACOD1, CDC20, TNNT1, EIF4G1, PLTP, YKT6, OR4K17, RNF13, BRAF, ARPC1A, PTCH1, RABEP2, LSP1, SLC66A3, DNAAF19, POLA2, MAP1LC3B, CHN1, TBCE, RFK, FBXL13,
KPNB1, C2, SLC9A1, GRAMD2B, SIGIRR, ARHGAP15, LYPD6B, C22orf39, KMT5C, LTB, HSD17B4, SLC10A3, TRIM66, COG3, BNIP3L, MIEN1, CHL1, C5orf24, EVI5, LIMCH1, MASP2, ZBED8, CLMB, HDAC2, ASIC3,
SLTM, C19orf25, PPIP5K2, CD101, ADGRE3, BCS1L, PINLYP, NOP14, SCO2, WDR36, NFIC, BAG6, ALG13, GPR35, MSH3, MT-ND4, CPQ, ZNF598, ABCA8, ELMO1, ASPM, EXOC4, NUMBL, DDX52, ARID1B,
DESI1, UBIAD1, TMA16, ARL2, NT5C2, NLN, SLC35E2B, ACAN, PLCB1, SLC25A44, DDX50, MRPS35, MAPRE1, IFT22, FAIM, CTNNA1, NABP2, WIPI1, NCOR1, LACTBL1, GRN, UGDH, HMGCL, TAF6L, MAP3K12,
NFKBID, ZNF707, WWP2, SP1, TNFRSF10A, SGO2, U2AF1L4, PFKL, BLOC1S6, STAR, ZNF584, ZNF462, NUP155, P2RX6, ZNF443, SVEP1, CELF1, NUMB, SCAMP4, PIGU, FAM20C, RXFP1, HLA-DMB, PCDHA2, PDCD10
